Phenotype: normal protein localization to meiotic spindle pole body during meiosis I
Species: Schizosaccharomyces pombe
Database: PomBase single-locus phenotype annotations
Description: A cell phenotype in which the localization of a protein to the meiotic spindle pole body is normal (i.e. indistinguishable from wild type) during the first meiotic nuclear division.
Identifier: FYPO:0004764
Synonyms: normal protein localisation to meiotic spindle pole body during meiosis I; normal protein localization to meiotic SPB during meiosis I; normal protein localization to meiotic spindle pole body during first meiotic nuclear division
Parent terms: is a normal protein localization to meiotic spindle pole body

Genes whose perturbation gives this phenotype (4):
- taz1 (telomere length regulator): taz1-uv3 (amino_acid_mutation, Not assayed or wild type, microscopy) PMID:17632059
- dhc1 (dynein heavy chain, minus-end directed microtubule motor Dhc1): dhc1delta (deletion, microscopy) PMID:15509865
- plo1 (Polo kinase Plo1): plo1-TEVAA341 (fusion_or_chimera, Not assayed or wild type, microscopy) PMID:25533956
- ssm4 (dynactin microtubule-binding subunit, p150-Glued Ssm4): ssm4delta (deletion, microscopy) PMID:15509865
